AV node cell to bundle of His cell communication
Danio rerio, ZFIN single-gene phenotypes, by affected structure or process

The process that mediates interactions between an AV node cell and its surroundings that contributes to the process of the AV node cell communicating with a bundle of His cell in cardiac conduction. Encompasses interactions such as signaling or attachment between one cell and another cell, between a cell and an extracellular matrix, or between a cell and any other aspect of its environment.

Identifier: GO:0086067
Synonyms: atrioventricular node cell to bundle of His cell communication
Parent terms: is a cell communication involved in cardiac conduction
Child terms with annotated genes: AV node cell to bundle of His cell signaling (3)
Aspect: biological process

Genes whose perturbation gives this phenotype (1):
- hspd1 (heat shock protein family D (Hsp60) member 1): (decreased process quality) hspd1<zp7/+> ZDB-PUB-200611-6; (decreased process quality) hspd1<zp7/zp7> ZDB-PUB-200611-6

Further genes annotated to more specific terms (3):
kcnh6a, mcu, spen
